GO0051988 regulation of attachment of spindle microtubules to kinetochore
Homo sapiens, miEAA, miRWalk GO mature

microRNAs (39):
hsa-miR-30c-5p, hsa-miR-135b-5p, hsa-miR-195-5p, hsa-miR-224-5p, hsa-miR-137-3p, hsa-miR-128-3p, hsa-miR-186-5p, hsa-miR-769-5p, hsa-miR-216a-5p, hsa-miR-96-5p, hsa-miR-210-3p, hsa-miR-877-3p, hsa-miR-1-3p, hsa-miR-27a-3p, hsa-miR-148a-3p, hsa-miR-221-3p, hsa-miR-26b-5p, hsa-miR-132-3p, hsa-miR-215-5p, hsa-miR-608, hsa-miR-29b-3p, hsa-miR-92a-3p, hsa-miR-330-3p, hsa-miR-375-3p, hsa-miR-185-5p,
hsa-miR-93-3p, hsa-miR-155-5p, hsa-miR-222-3p, hsa-miR-192-5p, hsa-miR-149-5p, hsa-miR-29c-3p, hsa-miR-484, hsa-let-7e-5p, hsa-miR-135a-5p, hsa-miR-16-5p, hsa-miR-29a-3p, hsa-miR-193b-3p, hsa-miR-21-5p, hsa-miR-106b-5p
